Organism: Mus musculus
Source: miEAA, miRTarBase mature

microRNAs (29):
mmu-miR-5125, mmu-miR-466o-3p, mmu-miR-431-5p, mmu-miR-30c-5p, mmu-miR-3110-5p, mmu-miR-709, mmu-miR-466m-3p, mmu-miR-30a-5p, mmu-miR-883a-3p, mmu-miR-3471, mmu-miR-3473c, mmu-miR-362-3p, mmu-miR-883a-5p, mmu-miR-694, mmu-miR-883b-3p, mmu-miR-30d-5p, mmu-miR-1933-5p, mmu-miR-297b-3p, mmu-miR-3087-3p, mmu-miR-466d-3p, mmu-miR-384-5p, mmu-miR-467g, mmu-miR-466e-3p, mmu-miR-30e-5p, mmu-miR-466l-3p,
mmu-miR-466a-3p, mmu-miR-669e-5p, mmu-miR-329-3p, mmu-miR-30b-5p

microRNA set: Trp53rkb
